# ribose phosphate diphosphokinase complex

Organism: Bos taurus
Source: Gene Ontology annotations
Aspect: cellular component
Evidence codes: IBA biological aspect of ancestor

A protein complex having ribose phosphate diphosphokinase activity.

Genes annotated directly (2):
- PRPS1 (phosphoribosyl pyrophosphate synthetase 1): part of, IBA
- PRPS1L1 (phosphoribosyl pyrophosphate synthetase 1 like 1): part of, IBA

Identifier: GO:0002189
Synonyms: phosphoribosylpyrophosphate synthetase complex; PRPP synthetase complex
Parent terms: is a transferase complex, transferring phosphorus-containing groups
